# dynein axonemal particle

Organism: Dictyostelium discoideum
Source: Gene Ontology annotations
Aspect: cellular component
Evidence codes: IEA electronic annotation; ISS sequence or structural similarity

An aggregation of axonemal dyneins, their specific assembly factors, and broadly-acting chaperones that is located in the cytoplasm.

Genes annotated directly (1):
- wdr92 (WD40 repeat-containing protein): located in, ISS; IEA

Identifier: GO:0120293
Parent terms: is a intracellular membraneless organelle; part of cytoplasm
